# linezolid

Organism: Homo sapiens
Source: DSigDB
Evidence: ChEMBL activity

Targets (4):
- CYP1A2 (cytochrome P450 family 1 subfamily A member 2)
- CYP2C9 (cytochrome P450 family 2 subfamily C member 9)
- CYP2D6 (cytochrome P450 family 2 subfamily D member 6 (gene/pseudogene))
- CYP3A4 (cytochrome P450 family 3 subfamily A member 4)
